regulation of protein deneddylation (GO:0060625)
Caenorhabditis elegans, WormEnrichr library Coexpression Predicted GO Biological Process 2018

Set type: genes predicted for the term from their co-expression with genes already linked to it

Genes (200):
aat-3, abt-2, acdh-10, ace-2, acl-12, acr-5, acr-6, afd-1, ama-1, apa-2, atf-7, atg-2, atg-9, B0303.11, C06A8.6, C24A8.6, C50F4.10, camt-1, catp-7, cbp-1, cdr-4, cebp-1, ced-1, cfi-1, chd-3,
clp-4, cls-2, cnt-2, col-99, coq-6, cpt-1, crb-1, cst-2, cyc-2.2, cyp-33C7, cyp-33C8, daf-2, daf-3, daf-4, daf-5, daf-8, dlk-1, dos-3, dys-1, eat-17, efk-1, efn-4, egl-10, egl-4, egl-8,
elc-1, elo-7, emb-8, epg-5, F10G7.10, F17E9.3, frm-1, gap-1, gck-4, glna-1, gob-1, gon-2, hda-4, hecd-1, hif-1, hpo-11, ipla-2, jac-1, K02F3.2, kcc-2, kgb-2, kin-14, kpc-1, lam-2, let-526,
let-711, let-765, let-805, lgc-31, lin-14, lin-17, lin-59, lit-1, lrk-1, lrp-1, lrp-2, M05D6.1, madd-2, mak-1, mca-3, mdt-15, mef-2, mep-1, mgl-2, mml-1, mrp-1, mrp-2, mrp-5, mtm-3, myrf-2,
ncr-1, nhx-4, nhx-8, nkb-1, npr-14, nra-1, nsy-1, nurf-1, nxf-1, oga-1, ogt-1, olrn-1, pad-1, par-1, pck-1, pde-2, pde-6, pek-1, pezo-1, phkb-1, piki-1, plx-1, pod-2, prk-1, ptp-3,
pxl-1, R08F11.1, R11F4.1, rbc-1, rho-1, rle-1, rpm-1, rsks-1, sca-1, sdc-3, sea-2, sel-2, set-16, set-26, shn-1, siah-1, sid-3, skn-1, sma-1, sma-9, snf-6, snrp-200, sop-2, spc-1, spl-3,
spsb-1, ssl-1, sup-26, sup-37, swsn-1, swt-1, syg-1, T19D12.5, tag-329, tank-1, tax-6, tbc-14, tbc-17, ten-1, tftc-1, tln-1, tmem-107, tpa-1, tra-1, ttc-7, tub-2, ubc-8, uggt-1, unc-103, unc-116,
unc-16, unc-32, unc-33, unc-44, unc-49, unc-51, unc-53, unc-70, unc-73, uso-1, vab-10, vab-19, vglu-2, vhp-1, vps-50, W07E11.1, xrn-1, Y38F2AR.12, Y70G10A.3, Y92H12A.2, zer-1, zfh-2, zfp-1, zip-9, zoo-1
